NMDA selective glutamate receptor complex
Homo sapiens, Harmonizome dataset GO Cellular Component Annotations 2025

Link: http://amigo.geneontology.org/amigo/term/GO:0017146
Set type: cellular component
Association: gene-cellular component associations from curated gene annotations
Measurement: association by literature curation

Genes (8):
GPRIN1, GRIN2A, GRIN2B, GRIN2C, GRIN2D, GRIN3A, GRIN3B, PTK2B
